Organism: Homo sapiens
Source: TransmiR v3, ChIP-seq

Level 1: binding at a predicted promoter (427):
hsa-mir-4256, hsa-mir-554, hsa-mir-191, hsa-mir-6773, hsa-mir-1200, hsa-mir-7844, hsa-mir-4708, hsa-mir-1290, hsa-mir-8062, hsa-mir-1185-1, hsa-mir-323a, hsa-mir-3661, hsa-mir-8058, hsa-mir-325, hsa-mir-300, hsa-mir-4487, hsa-mir-5700, hsa-mir-548ac, hsa-mir-568, hsa-mir-5696, hsa-mir-626, hsa-mir-196a-2, hsa-mir-1197, hsa-mir-2355, hsa-mir-6730,
hsa-mir-6870, hsa-mir-5087, hsa-mir-4491, hsa-mir-5687, hsa-mir-29b-2, hsa-mir-3714, hsa-mir-380, hsa-mir-3652, hsa-mir-423, hsa-mir-1910, hsa-mir-5586, hsa-mir-6509, hsa-mir-3150a, hsa-mir-4519, hsa-mir-3619, hsa-mir-4736, hsa-mir-141, hsa-mir-6081, hsa-mir-425, hsa-mir-1231, hsa-mir-30a, hsa-mir-4744, hsa-mir-1469, hsa-mir-489, hsa-mir-6822,
hsa-mir-9986, hsa-mir-4790, hsa-mir-6516, hsa-mir-4505, hsa-mir-642a, hsa-mir-1252, hsa-mir-885, hsa-mir-1207, hsa-mir-4304, hsa-mir-6771, hsa-mir-548ar, hsa-mir-379, hsa-mir-296, hsa-mir-181b-2, hsa-mir-589, hsa-mir-646, hsa-mir-6843, hsa-mir-4296, hsa-mir-3197, hsa-mir-4290, hsa-mir-365b, hsa-mir-8066, hsa-mir-125b-1, hsa-mir-2392, hsa-mir-8068,
hsa-mir-3180-3, hsa-mir-759, hsa-mir-6860, hsa-mir-4515, hsa-mir-4508, hsa-let-7a-1, hsa-mir-376a-1, hsa-mir-6894, hsa-mir-384, hsa-mir-125b-2, hsa-mir-3124, hsa-mir-758, hsa-mir-548e, hsa-mir-181a-2, hsa-mir-8086, hsa-mir-6717, hsa-mir-3145, hsa-mir-6814, hsa-mir-199a-1, hsa-mir-4797, hsa-mir-2115, hsa-mir-636, hsa-mir-1293, hsa-mir-3679, hsa-mir-216a,
hsa-mir-3649, hsa-mir-944, hsa-mir-1302-10, hsa-mir-5089, hsa-mir-4266, hsa-mir-3671, hsa-mir-6715b, hsa-mir-3156-3, hsa-mir-3155a, hsa-mir-5009, hsa-mir-548z, hsa-mir-6511a-3, hsa-mir-548j, hsa-mir-3934, hsa-mir-5003, hsa-mir-3182, hsa-mir-1263, hsa-mir-5707, hsa-mir-1305, hsa-mir-1296, hsa-mir-4504, hsa-mir-649, hsa-mir-4803, hsa-mir-3681, hsa-mir-23b,
hsa-mir-1255a, hsa-mir-495, hsa-mir-1538, hsa-mir-4734, hsa-mir-376b, hsa-mir-376c, hsa-mir-4526, hsa-mir-596, hsa-mir-1243, hsa-mir-4420, hsa-mir-6785, hsa-mir-4312, hsa-mir-12118, hsa-mir-4701, hsa-mir-4663, hsa-mir-4435-1, hsa-mir-1255b-2, hsa-mir-3925, hsa-mir-3174, hsa-mir-618, hsa-mir-4752, hsa-mir-8057, hsa-mir-376a-2, hsa-mir-4275, hsa-mir-6796,
hsa-mir-7855, hsa-mir-5094, hsa-mir-3133, hsa-mir-3168, hsa-mir-153-2, hsa-mir-548u, hsa-mir-654, hsa-mir-4661, hsa-mir-197, hsa-mir-1184-1, hsa-mir-6515, hsa-mir-6815, hsa-mir-5189, hsa-mir-3622b, hsa-mir-5690, hsa-mir-3664, hsa-mir-217, hsa-mir-3148, hsa-mir-494, hsa-mir-548v, hsa-mir-10396a, hsa-mir-1229, hsa-mir-3191, hsa-mir-12136, hsa-mir-9903,
hsa-mir-6859-2, hsa-mir-1258, hsa-mir-8082, hsa-mir-4761, hsa-mir-6895, hsa-mir-548av, hsa-mir-3945, hsa-mir-8079, hsa-mir-181c, hsa-mir-4285, hsa-mir-4513, hsa-mir-595, hsa-mir-563, hsa-mir-6787, hsa-mir-3160-2, hsa-mir-943, hsa-mir-3183, hsa-let-7f-1, hsa-mir-6880, hsa-mir-4729, hsa-mir-6757, hsa-mir-3202-2, hsa-mir-7109, hsa-mir-4436a, hsa-mir-203b,
hsa-mir-5580, hsa-mir-548ax, hsa-mir-4495, hsa-mir-3936, hsa-mir-3151, hsa-mir-6782, hsa-mir-4638, hsa-mir-5703, hsa-mir-329-1, hsa-mir-4632, hsa-mir-1277, hsa-mir-548h-2, hsa-mir-4469, hsa-mir-7111, hsa-mir-3180-5, hsa-mir-1843, hsa-mir-6865, hsa-mir-3202-1, hsa-mir-640, hsa-mir-6510, hsa-mir-4455, hsa-mir-3190, hsa-mir-211, hsa-mir-1301, hsa-mir-329-2,
hsa-mir-10526, hsa-mir-1205, hsa-mir-570, hsa-mir-10523, hsa-mir-3908, hsa-mir-6513, hsa-mir-1-2, hsa-mir-4688, hsa-mir-3180-2, hsa-mir-6716, hsa-mir-3666, hsa-mir-1206, hsa-mir-6769b, hsa-mir-10392, hsa-mir-6738, hsa-mir-9718, hsa-mir-320b-1, hsa-mir-3660, hsa-mir-6770-2, hsa-mir-5705, hsa-mir-6129, hsa-mir-3646, hsa-mir-6823, hsa-mir-5194, hsa-mir-378h,
hsa-mir-5002, hsa-mir-6753, hsa-mir-3188, hsa-mir-4652, hsa-mir-6755, hsa-let-7c, hsa-mir-4472-2, hsa-mir-603, hsa-mir-6762, hsa-mir-606, hsa-mir-4674, hsa-mir-548au, hsa-mir-1184-2, hsa-mir-7162, hsa-mir-3150b, hsa-mir-1199, hsa-mir-4635, hsa-mir-24-1, hsa-mir-342, hsa-mir-5787, hsa-mir-4444-1, hsa-mir-12121, hsa-mir-3137, hsa-mir-664a, hsa-mir-4999,
hsa-mir-4648, hsa-mir-4758, hsa-mir-6864, hsa-mir-6756, hsa-mir-4463, hsa-mir-3159, hsa-mir-4696, hsa-mir-6875, hsa-mir-4289, hsa-mir-12124, hsa-mir-3675, hsa-mir-5571, hsa-mir-562, hsa-mir-597, hsa-mir-1302-6, hsa-mir-582, hsa-mir-6853, hsa-mir-760, hsa-mir-12122, hsa-mir-9902-2, hsa-mir-1202, hsa-mir-1273c, hsa-mir-6846, hsa-mir-27a, hsa-mir-4672,
hsa-mir-7846, hsa-mir-6083, hsa-mir-548o, hsa-mir-6821, hsa-mir-4489, hsa-mir-765, hsa-mir-1470, hsa-mir-8073, hsa-mir-6529, hsa-mir-6512, hsa-mir-6791, hsa-mir-486-1, hsa-mir-4739, hsa-mir-6076, hsa-mir-3117, hsa-mir-4425, hsa-mir-1267, hsa-mir-4772, hsa-mir-4725, hsa-mir-6766, hsa-mir-150, hsa-mir-99a, hsa-mir-629, hsa-mir-3196, hsa-mir-1225,
hsa-mir-181a-1, hsa-mir-1976, hsa-mir-7853, hsa-mir-6835, hsa-mir-4794, hsa-mir-378e, hsa-mir-4442, hsa-mir-4524a, hsa-mir-26a-2, hsa-mir-4771-2, hsa-mir-6777, hsa-mir-4259, hsa-mir-4427, hsa-mir-9-3, hsa-mir-653, hsa-mir-181d, hsa-mir-617, hsa-mir-3180-4, hsa-mir-1303, hsa-mir-6511a-2, hsa-mir-7973-2, hsa-mir-298, hsa-mir-5190, hsa-mir-324, hsa-mir-27b,
hsa-mir-4645, hsa-mir-3193, hsa-mir-4429, hsa-mir-4276, hsa-mir-10a, hsa-mir-6863, hsa-mir-12128, hsa-mir-4530, hsa-mir-4430, hsa-mir-4655, hsa-mir-200c, hsa-mir-12119, hsa-mir-101-1, hsa-mir-4746, hsa-mir-5093, hsa-mir-4793, hsa-mir-3178, hsa-mir-5684, hsa-mir-675, hsa-mir-4260, hsa-mir-4677, hsa-mir-151a, hsa-mir-4497, hsa-mir-8065, hsa-mir-5196,
hsa-mir-5584, hsa-mir-1193, hsa-mir-4460, hsa-let-7d, hsa-mir-1302-4, hsa-mir-550b-1, hsa-mir-4316, hsa-mir-5698, hsa-mir-4716, hsa-mir-9898, hsa-mir-4767, hsa-mir-4437, hsa-mir-299, hsa-mir-6746, hsa-mir-661, hsa-mir-4496, hsa-mir-3657, hsa-mir-24-2, hsa-mir-5186, hsa-mir-5694, hsa-mir-1537, hsa-mir-3919, hsa-mir-29c, hsa-mir-3648-2, hsa-mir-4514,
hsa-mir-345, hsa-mir-33b, hsa-mir-320e, hsa-mir-7849, hsa-mir-1260b, hsa-mir-4438, hsa-mir-5191, hsa-mir-4796, hsa-mir-4787, hsa-mir-7845, hsa-mir-181b-1, hsa-mir-216b, hsa-mir-411, hsa-mir-23a, hsa-mir-4439, hsa-mir-133a-1, hsa-mir-4695, hsa-mir-4269, hsa-mir-3929, hsa-mir-3686, hsa-mir-3909, hsa-mir-11401, hsa-mir-3614, hsa-mir-5693, hsa-mir-28,
hsa-mir-4492, hsa-mir-543

Level 2: binding at a promoter supported by high-throughput data (180):
hsa-mir-146a hsa-mir-548c hsa-mir-3690-1 hsa-mir-450a-1 hsa-mir-4745 hsa-mir-4774 hsa-mir-6718 hsa-mir-203a hsa-mir-6743 hsa-mir-1915 hsa-mir-7850 hsa-mir-4523 hsa-mir-6800 hsa-mir-4450 hsa-mir-4786 hsa-mir-6859-3 hsa-mir-21 hsa-mir-4669 hsa-mir-6818 hsa-mir-6511b-2 hsa-mir-4769 hsa-mir-4257 hsa-mir-628 hsa-mir-1307 hsa-mir-559
hsa-mir-6802 hsa-mir-6892 hsa-mir-4749 hsa-mir-6872 hsa-mir-3134 hsa-mir-6750 hsa-mir-4287 hsa-mir-5187 hsa-mir-6829 hsa-mir-7107 hsa-mir-4756 hsa-mir-4506 hsa-mir-1244-1 hsa-mir-671 hsa-mir-601 hsa-mir-555 hsa-mir-96 hsa-mir-3125 hsa-mir-7847 hsa-mir-3154 hsa-mir-100 hsa-mir-450b hsa-mir-4668 hsa-mir-2861 hsa-mir-4763
hsa-mir-1281 hsa-mir-375 hsa-mir-625 hsa-mir-621 hsa-mir-548ah hsa-mir-6731 hsa-mir-3198-1 hsa-mir-6741 hsa-mir-6803 hsa-mir-1276 hsa-mir-616 hsa-mir-4673 hsa-mir-6825 hsa-mir-5010 hsa-mir-6882 hsa-mir-4714 hsa-mir-326 hsa-mir-5096 hsa-mir-3618 hsa-mir-30d hsa-mir-15a hsa-mir-4307 hsa-mir-6813 hsa-mir-5091 hsa-mir-4480
hsa-mir-4451 hsa-mir-1204 hsa-mir-3142 hsa-mir-4684 hsa-mir-4789 hsa-mir-4457 hsa-let-7a-2 hsa-mir-6511b-1 hsa-mir-6808 hsa-mir-135b hsa-mir-3605 hsa-mir-4641 hsa-mir-4485 hsa-mir-613 hsa-let-7e hsa-mir-548s hsa-mir-2909 hsa-mir-183 hsa-mir-612 hsa-mir-6832 hsa-mir-4726 hsa-mir-99b hsa-mir-6770-3 hsa-mir-6876 hsa-mir-3926-1
hsa-mir-4738 hsa-mir-30b hsa-mir-3917 hsa-mir-615 hsa-mir-6749 hsa-mir-3138 hsa-mir-711 hsa-mir-1282 hsa-mir-148a hsa-mir-3688-2 hsa-mir-8085 hsa-mir-7976 hsa-mir-2278 hsa-mir-548al hsa-mir-6726 hsa-mir-16-1 hsa-mir-199b hsa-mir-4804 hsa-mir-558 hsa-mir-6504 hsa-mir-3115 hsa-mir-614 hsa-mir-378g hsa-mir-6125 hsa-mir-424
hsa-mir-8072 hsa-mir-4422 hsa-mir-7848 hsa-mir-6797 hsa-mir-1306 hsa-mir-600 hsa-let-7i hsa-mir-548aq hsa-mir-7854 hsa-mir-3680-1 hsa-mir-6847 hsa-mir-6804 hsa-mir-26b hsa-mir-5702 hsa-mir-125a hsa-mir-6807 hsa-mir-1284 hsa-mir-3960 hsa-mir-182 hsa-mir-6810 hsa-mir-590 hsa-mir-3128 hsa-mir-6745 hsa-mir-450a-2 hsa-mir-491
hsa-mir-3613 hsa-mir-6772 hsa-mir-4518 hsa-mir-4799 hsa-mir-5692b hsa-mir-548d-1 hsa-mir-7150 hsa-mir-620 hsa-mir-5001 hsa-mir-6744 hsa-mir-6869 hsa-mir-142 hsa-mir-3922 hsa-mir-548at hsa-mir-1539 hsa-mir-3163 hsa-mir-3921 hsa-mir-542 hsa-mir-503 hsa-let-7a-3 hsa-mir-6883 hsa-mir-223 hsa-mir-6827 hsa-mir-619 hsa-mir-634
hsa-let-7b hsa-mir-6764 hsa-mir-607 hsa-mir-1908 hsa-mir-7705

Transcription factor: TLE3 (TLE family member 3, transcriptional corepressor)
